Organism: Mus musculus
Source: Alliance of Genome Resources curated wild-type expression
Aspect: anatomical structure

Genes expressed here (2):
- Lbx1 (ladybird homeobox 1): (TS17, immunohistochemistry) PMID:16166380
- Cxcr4 (C-X-C motif chemokine receptor 4): (TS17, immunohistochemistry) PMID:16166380

Structure: mesenchyme derived from somites 01-04
Identifier: EMAPA:25356
Parent terms: part of mesenchyme derived from head mesoderm
